parastremmatic dwarfism
Rattus norvegicus, Rat Genome Database disease ontology annotations

An osteochondrodysplasia characterized by severe dwarfism, kyphoscoliosis, stiffness of large joints and bowing and twisting of lower limbs that has material basis in heterozygous mutation in the TRPV4 gene on chromosome 12q24.11.

Identifier: DOID:0111539
Synonyms: parastremmatic dysplasia
Parent terms: is a autosomal dominant disease; is a scoliosis; is a intellectual disability; is a osteochondrodysplasia; is a kyphosis; is a Dwarfism
Evidence codes: ISO sequence orthology

Genes annotated directly (1):
- Trpv4 (transient receptor potential cation channel, subfamily V, member 4): ISO from CTD; ISO from OMIM; ISO from ClinVar PMID:19232556
